isoleucine-tRNA ligase activity
Candidozyma auris, Gene Ontology annotations

Catalysis of the reaction: L-isoleucine + ATP + tRNA(Ile) = L-isoleucyl-tRNA(Ile) + AMP + diphosphate + 2 H+.

Identifier: GO:0004822
Synonyms: isoleucyl-tRNA synthetase activity
Parent terms: is a aminoacyl-tRNA ligase activity
Aspect: molecular function
Evidence codes: IEA electronic annotation

Genes annotated directly (3):
- CJI97_001686: enables, IEA
- CJI97_002704: enables, IEA
- B9J08_002651: enables, IEA
